Organism: Rattus norvegicus
Source: Rat Genome Database disease ontology annotations
Evidence codes: ISO sequence orthology

Genes annotated directly (139):
- Slc6a1 (solute carrier family 6 member 1): ISO from ClinVar PMID:22495306
- Hexa (hexosaminidase subunit alpha): ISO from ClinVar PMID:10083731
- Tnfrsf13b (TNF receptor superfamily member 13B): ISO from ClinVar PMID:16007086
- Prkar1a (protein kinase cAMP-dependent type I regulatory subunit alpha): ISO from ClinVar PMID:25741868
- Dsp (desmoplakin): ISO from ClinVar PMID:25741868
- Aldh18a1 (aldehyde dehydrogenase 18 family, member A1): ISO from ClinVar PMID:28492532
- Tlk2 (tousled-like kinase 2): ISO from ClinVar PMID:28492532
- Scn10a (sodium voltage-gated channel alpha subunit 10): ISO from ClinVar PMID:28492532
- Cr2 (complement C3d receptor 2): ISO from ClinVar PMID:28492532
- Kcna1 (potassium voltage-gated channel subfamily A member 1): ISO from ClinVar PMID:28492532
- Csgalnact1 (chondroitin sulfate N-acetylgalactosaminyltransferase 1): ISO from ClinVar PMID:28492532
- Aire (autoimmune regulator): ISO from ClinVar PMID:18682433
- Eln (elastin): ISO from ClinVar PMID:10942104
- mt-Nd6 (NADH dehydrogenase 6, mitochondrial): ISO from ClinVar PMID:25741868
- Ass1 (argininosuccinate synthase 1): ISO from ClinVar PMID:11941481
- Tbx1 (T-box transcription factor 1): ISO from ClinVar PMID:28492532
- Tbk1 (TANK-binding kinase 1): ISO from ClinVar PMID:25700176
- Cps1 (carbamoyl-phosphate synthase 1): ISO from ClinVar PMID:21120950
- Chek2 (checkpoint kinase 2): ISO from ClinVar PMID:10617473
- Cubn (cubilin): ISO from ClinVar PMID:25741868
- Alms1 (ALMS1, centrosome and basal body associated protein): ISO from ClinVar PMID:28492532
- Dnah1 (dynein, axonemal, heavy chain 1): ISO from ClinVar PMID:25741868
- Cars2 (cysteinyl-tRNA synthetase 2, mitochondrial): ISO from ClinVar PMID:28492532
- Spop (speckle type BTB/POZ protein): ISO from ClinVar PMID:25741868
- Stat1 (signal transducer and activator of transcription 1): ISO from ClinVar PMID:28492532
- Pole (DNA polymerase epsilon, catalytic subunit): ISO from ClinVar PMID:28492532
- Pepd (peptidase D): ISO from ClinVar PMID:12384772
- Dennd2b (DENN domain containing 2B): ISO from ClinVar PMID:25741868
- Mylk (myosin light chain kinase): ISO from ClinVar PMID:25741868
- Mrpl44 (mitochondrial ribosomal protein L44): ISO from ClinVar PMID:28492532
- Mpi (mannose phosphate isomerase): ISO from ClinVar PMID:28492532
- Sqstm1 (sequestosome 1): ISO from ClinVar PMID:17188686
- Flna (filamin A): ISO from ClinVar PMID:25741868
- Opa3 (outer mitochondrial membrane lipid metabolism regulator OPA3): ISO from ClinVar PMID:25741868
- Rint1 (RAD50 interactor 1): ISO from ClinVar PMID:25741868
- Trpv4 (transient receptor potential cation channel, subfamily V, member 4): ISO from ClinVar PMID:15152081
- Nod2 (nucleotide-binding oligomerization domain containing 2): ISO from ClinVar PMID:11385576
- Med12 (mediator complex subunit 12): ISO from ClinVar PMID:28492532
- mt-Co1 (cytochrome c oxidase I, mitochondrial): ISO from ClinVar PMID:15647368
- Afg3l2 (AFG3 like matrix AAA peptidase subunit 2): ISO from ClinVar PMID:20725928
- Bmpr1a (bone morphogenetic protein receptor type 1A): ISO from ClinVar PMID:25741868
- Lig4 (DNA ligase 4): ISO from ClinVar PMID:28492532
- Hcn4 (hyperpolarization activated cyclic nucleotide-gated potassium channel 4): ISO from ClinVar PMID:25741868
- Kit (KIT proto-oncogene receptor tyrosine kinase): ISO from ClinVar PMID:25741868
- Chat (choline O-acetyltransferase): ISO from ClinVar PMID:28492532
- Ntrk1 (neurotrophic receptor tyrosine kinase 1): ISO from ClinVar PMID:25741868
- Dmd (dystrophin): ISO from ClinVar PMID:28492532
- Sacs (sacsin molecular chaperone): ISO from ClinVar PMID:19779133
- Lrsam1 (leucine rich repeat and sterile alpha motif containing 1): ISO from ClinVar PMID:25741868
- Coasy (Coenzyme A synthase): ISO from ClinVar PMID:25741868
- Gfer (growth factor, augmenter of liver regeneration): ISO from ClinVar PMID:25741868
- Nthl1 (nth-like DNA glycosylase 1): ISO from ClinVar PMID:25741868
- Fbn1 (fibrillin 1): ISO from ClinVar PMID:25741868
- Scnn1g (sodium channel epithelial 1 subunit gamma): ISO from ClinVar PMID:12473862
- Bicd2 (BICD cargo adaptor 2): ISO from ClinVar PMID:28492532
- Notch3 (notch receptor 3): ISO from ClinVar PMID:25741868
- Brip1 (BRCA1 interacting DNA helicase 1): ISO from ClinVar PMID:16280053
- Ryr3 (ryanodine receptor 3): ISO from ClinVar PMID:28492532
- Strc (stereocilin): ISO from ClinVar PMID:24033266
- Rfxank (regulatory factor X-associated ankyrin-containing protein): ISO from ClinVar PMID:28492532
- Ltbp2 (latent transforming growth factor beta binding protein 2): ISO from ClinVar PMID:28492532
- Cdh1 (cadherin 1): ISO from ClinVar PMID:25741868
- Cep152 (centrosomal protein 152): ISO from ClinVar PMID:18414213
- Otog (otogelin): ISO from ClinVar PMID:25741868
- Nlrp3 (NLR family, pyrin domain containing 3): ISO from ClinVar PMID:11687797
- Gucy2e (guanylate cyclase 2E): ISO from ClinVar PMID:10951519
- Myo7a (myosin VIIA): ISO from ClinVar PMID:18181211
- Siae (sialic acid acetylesterase): ISO from ClinVar PMID:17576681
- Scn11a (sodium voltage-gated channel alpha subunit 11): ISO from ClinVar PMID:28492532
- Yars2 (tyrosyl-tRNA synthetase 2): ISO from ClinVar PMID:25741868
- Cftr (CF transmembrane conductance regulator): ISO from ClinVar PMID:11186891
- Mefv (MEFV innate immunity regulator, pyrin): ISO from ClinVar PMID:10090880
- Col11a2 (collagen type XI alpha 2 chain): ISO from ClinVar PMID:28492532
- Prdm16 (PR/SET domain 16): ISO from ClinVar PMID:24033266
- mt-Atp6 (ATP synthase 6, mitochondrial): ISO from ClinVar PMID:25741868
- Axin2 (axin 2): ISO from ClinVar PMID:21472303
- Col12a1 (collagen type XII alpha 1 chain): ISO from ClinVar PMID:25741868
- Scn5a (sodium voltage-gated channel alpha subunit 5): ISO from ClinVar PMID:11535573
- Card11 (caspase recruitment domain family, member 11): ISO from ClinVar PMID:28492532
- Dnajb6 (DnaJ heat shock protein family (Hsp40) member B6): ISO from ClinVar PMID:25741868
- Blm (BLM RecQ like helicase): ISO from ClinVar PMID:25741868
- Col17a1 (collagen type XVII alpha 1 chain): ISO from ClinVar PMID:16199547
- Notch1 (notch receptor 1): ISO from ClinVar PMID:18593716
- Ryr1 (ryanodine receptor 1): ISO from ClinVar PMID:25741868
- Scn2a (sodium voltage-gated channel alpha subunit 2): ISO from ClinVar PMID:12037327
- Rabgap1 (RAB GTPase activating protein 1): ISO from ClinVar PMID:25741868
- Ryr2 (ryanodine receptor 2): ISO from ClinVar PMID:23861362
- Bard1 (BRCA1 associated RING domain 1): ISO from ClinVar PMID:24033266
- Npr2 (natriuretic peptide receptor 2): ISO from ClinVar PMID:28492532
- Kdm5b (lysine demethylase 5B): ISO from ClinVar PMID:28492532
- Acadm (acyl-CoA dehydrogenase medium chain): ISO from ClinVar PMID:11346377
- Dock8 (dedicator of cytokinesis 8): ISO from ClinVar PMID:28492532
- Adamts2 (ADAM metallopeptidase with thrombospondin type 1 motif, 2): ISO from ClinVar PMID:28492532
- Gnas (GNAS complex locus): ISO from ClinVar PMID:11784876
- Chrnb2 (cholinergic receptor nicotinic beta 2 subunit): ISO from ClinVar PMID:26467025
- Col1a2 (collagen type I alpha 2 chain): ISO from ClinVar PMID:12362985
- Zswim6 (zinc finger, SWIM-type containing 6): ISO from ClinVar PMID:28492532
- Slc39a13 (solute carrier family 39 member 13): ISO from ClinVar PMID:28492532
- Eno3 (enolase 3): ISO from ClinVar PMID:25741868
- Lzts1 (leucine zipper tumor suppressor 1): ISO from ClinVar PMID:28492532
- Scn8a (sodium voltage-gated channel alpha subunit 8): ISO from ClinVar PMID:25741868
- Slc6a8 (solute carrier family 6 member 8): ISO from ClinVar PMID:25741868
- Stk11 (serine/threonine kinase 11): ISO from ClinVar PMID:25741868
- Pccb (propionyl-CoA carboxylase subunit beta): ISO from ClinVar PMID:28492532
- Slc2a10 (solute carrier family 2 member 10): ISO from ClinVar PMID:17935213
- Cdk5rap2 (CDK5 regulatory subunit associated protein 2): ISO from ClinVar PMID:27391121
- Gfm2 (GTP dependent ribosome recycling factor mitochondrial 2): ISO from ClinVar PMID:28492532
- Pcnt (pericentrin): ISO from ClinVar PMID:28492532
- Plod3 (procollagen-lysine, 2-oxoglutarate 5-dioxygenase 3): ISO from ClinVar PMID:28492532
- Col5a1 (collagen type V alpha 1 chain): ISO from ClinVar PMID:19344236
- Hexb (hexosaminidase subunit beta): ISO from ClinVar PMID:28492532
- Etfdh (electron transfer flavoprotein dehydrogenase): ISO from ClinVar PMID:16510302
- Pfkm (phosphofructokinase, muscle): ISO from ClinVar PMID:25741868
- Faslg (Fas ligand): ISO from ClinVar PMID:28492532
- Fbn2 (fibrillin 2): ISO from ClinVar PMID:24033266
- Slc2a1 (solute carrier family 2 member 1): ISO from ClinVar PMID:25741868
- Mpo (myeloperoxidase): ISO from ClinVar PMID:15108282
- Dnmt1 (DNA methyltransferase 1): ISO from ClinVar PMID:28492532
- Mrtfa (myocardin related transcription factor A): ISO from ClinVar PMID:28492532
- Chrna3 (cholinergic receptor nicotinic alpha 3 subunit): ISO from ClinVar PMID:25741868
- Braf (B-Raf proto-oncogene, serine/threonine kinase): ISO from ClinVar PMID:17704260
- Neb (nebulin): ISO from ClinVar PMID:25205138
- Col3a1 (collagen type III alpha 1 chain): ISO from ClinVar PMID:25741868
- Tgfbr2 (transforming growth factor, beta receptor 2): ISO from ClinVar PMID:25741868
- Gars1 (glycyl-tRNA synthetase 1): ISO from ClinVar PMID:28492532
- Gjb2 (gap junction protein, beta 2): ISO from ClinVar PMID:10376574
- Ank2 (ankyrin 2): ISO from ClinVar PMID:23861362
- Pomt2 (protein-O-mannosyltransferase 2): ISO from ClinVar PMID:28492532
- Zfp469 (zinc finger protein 469): ISO from ClinVar PMID:28492532
- Atp2a1 (ATPase sarcoplasmic/endoplasmic reticulum Ca2+ transporting 1): ISO from ClinVar PMID:28492532
- Spg11 (SPG11 vesicle trafficking associated, spatacsin): ISO from ClinVar PMID:25741868
- C1h19orf12 (similar to human chromosome 19 open reading frame 12): ISO from ClinVar PMID:25741868
- Brca2 (BRCA2, DNA repair associated): ISO from ClinVar PMID:10882858
- Nadk2 (NAD kinase 2, mitochondrial): ISO from ClinVar PMID:28492532
- Polg (DNA polymerase gamma, catalytic subunit): ISO from ClinVar PMID:11431686
- Spata7 (spermatogenesis associated 7): ISO from ClinVar PMID:25741868
- Col4a1 (collagen type IV alpha 1 chain): ISO from ClinVar PMID:17078022
- Nlrp12 (NLR family, pyrin domain containing 12): ISO from ClinVar PMID:28492532
- Diaph1 (diaphanous-related formin 1): ISO from ClinVar PMID:28492532

Genes annotated directly: ISO from ClinVar (17):
Dhx29 Hspb1 Tcf4 Atp2b1 Emilin1 Ltbp4 Chd8 Pc Pnpla3 Nprl3 Lrp5 mt-Nd4 Hnrnpu Prkg1 Stag1 Matr3 Ash1l

Further genes annotated to more specific terms (50):
- Acan (aggrecan)
- Adgrv1 (adhesion G protein-coupled receptor V1)
- Agl (amylo-alpha-1,6-glucosidase and 4-alpha-glucanotransferase)
- Aqp4 (aquaporin 4)
- Arhgef28 (Rho guanine nucleotide exchange factor 28)
- Cacna1d (calcium voltage-gated channel subunit alpha1 D)
- Cad (carbamoyl-phosphate synthetase 2, aspartate transcarbamylase, and dihydroorotase)
- Cdh23 (cadherin-related 23)
- Clec16a (C-type lectin domain containing 16A)
- Col11a1 (collagen type XI alpha 1 chain)
- Col4a4 (collagen type IV alpha 4 chain)
- Cpap (centrosome assembly and centriole elongation protein)
- Dtna (dystrobrevin, alpha)
- Epha2 (Eph receptor A2)
- Eps8l2 (EPS8 signaling adaptor L2)
- Fas (Fas cell surface death receptor)
- Fscn2 (fascin actin-bundling protein 2, retinal)
- Fto (FTO, alpha-ketoglutarate dependent dioxygenase)
- Hspa1a (heat shock protein family A (Hsp70) member 1A)
- Hspa1b (heat shock protein family A (Hsp70) member 1B)
- Kif1b (kinesin family member 1B)
- Lrba (LPS responsive beige-like anchor protein)
- Lrp4 (LDL receptor related protein 4)
- Lyst (lysosomal trafficking regulator)
- Manba (mannosidase beta)
- Mpdz (multiple PDZ domain crumbs cell polarity complex component)
- Mthfr (methylenetetrahydrofolate reductase)
- Mybbp1a (MYB binding protein 1a)
- Myh14 (myosin heavy chain 14)
- Myh3 (myosin heavy chain 3)
- Myo1c (myosin 1C)
- Myo6 (myosin VI)
- Otogl (otogelin-like)
- Otop2 (otopetrin 2)
- Ptpn13 (protein tyrosine phosphatase, non-receptor type 13)
- Ptpn22 (protein tyrosine phosphatase, non-receptor type 22)
- Rabl6 (RAB, member RAS oncogene family-like 6)
- RT1-CE13 (RT1 class I, locus CE13)
- RT1-Db1 (RT1 class II, locus Db1)
- Shroom2 (shroom family member 2)
- Spag17 (sperm associated antigen 17)
- Synj2 (synaptojanin 2)
- Tenm3 (teneurin transmembrane protein 3)
- Thada (THADA, armadillo repeat containing)
- Timcc (TIM double twin CX3C motif chaperone)
- Tlr9 (toll-like receptor 9)
- Tnc (tenascin C)
- Tnfrsf1b (TNF receptor superfamily member 1B)
- Triobp (TRIO and F-actin binding protein)
- Ush1c (USH1 protein network component harmonin)

Disease: Vertigo
An illusion of movement, either of the external world revolving around the individual or of the individual revolving in space. Vertigo may be associated with disorders of the inner ear (EAR, INNER); VESTIBULAR NERVE; BRAINSTEM; or CEREBRAL CORTEX. Lesions in the TEMPORAL LOBE and PARIETAL LOBE may be associated with FOCAL SEIZURES that may feature vertigo as an ictal manifestation. (From Adams et al., Principles of Neurology, 6th ed, pp300-1)
Identifier: DOID:9007736
Synonyms: Constant Vertigo; Essential Vertigo; Intermittant Vertigo; Paroxysmal Vertigo; Positional Vertigo; Spinning Sensation
Parent terms: is a vestibular disease; is a Neurologic Manifestations
Child terms with annotated genes: peripheral vertigo (52)
